Term: colonic epithelium
Species: Mus musculus
Database: TISSUES (Jensen lab), knowledge channel; confidence from 1 to 5
Identifier: BTO:0001709
Parent terms: is a intestinal epithelium; part of colon
Aspect: BrendaTissueOBO

Genes annotated directly (1):
- Gpa33 (glycoprotein A33 transmembrane): confidence 4, UniProtKB-RC
